NNAT (Homo sapiens): relations recorded in MSigDB transcription factor motif sets

NNAT has its expression controlled by AR; CEBPA; ESRRA; FOXD1; FOXO3; FOXO4; GATA4; GTF2A1; GTF2A2; HSF1; HSF2; LEF1; MAZ; MEIS1; MTF1; MYOD1; NF1; NR3C1; NRF1; PAX4; REPIN1; RXRB; SF1; SMAD3; SP1.
NNAT has its expression controlled by SRF; TCF3; TFCP2.